Sunitinib
Homo sapiens, DSigDB

Evidence: kinase inhibitor profiling, FDA panel

Targets (187):
- AAK1: Kd 11.0 nM
- ABL1: Kd 76.0 nM; Kd 370.0 nM; Kd 120.0 nM; Kd 55.0 nM
- ABL2: Kd 1000.0 nM
- ALK: Kd 170.0 nM
- ANKK1: Kd 310.0 nM
- AURKB: Kd 380.0 nM
- AURKC: Kd 220.0 nM
- AXL: Kd 9.0 nM
- BLK: Kd 65.0 nM
- BMP2K: Kd 5.5 nM
- BMPR2: Kd 570.0 nM
- CAMK1: Kd 970.0 nM
- CAMK1D: Kd 510.0 nM
- CAMK1G: Kd 440.0 nM
- CAMK2A: Kd 80.0 nM; 14.46% of control activity at 0.5uM
- CAMK2D: Kd 420.0 nM; 11.56% of control activity at 0.5uM
- CAMK2G (calcium/calmodulin dependent protein kinase II gamma): Kd 690.0 nM
- CAMK4: Kd 890.0 nM
- CAMKK1: Kd 420.0 nM
- CDK14: Kd 270.0 nM
- CDK16: Kd 150.0 nM
- CDK7: Kd 330.0 nM
- CHEK1 (checkpoint kinase 1): Kd 300.0 nM
- CHEK2: Kd 10.0 nM; 9.0% of control activity at 1.00uM; 7.13% of control activity at 0.5uM
- CHUK: Kd 520.0 nM
- CILK1: Kd 470.0 nM
- CLK1 (CDC like kinase 1): Kd 22.0 nM
- CLK2: Kd 20.0 nM; 6.0% of control activity at 1.00uM; 13.59% of control activity at 0.5uM
- CLK4: Kd 29.0 nM
- CSF1R: Kd 2.5 nM; 7.28% of control activity at 0.5uM
- CSNK1A1: Kd 99.0 nM
- CSNK1A1L: Kd 550.0 nM
- CSNK1D: Kd 15.0 nM; 9.0% of control activity at 1.00uM
- CSNK1E: Kd 13.0 nM
- CSNK1G1: Kd 930.0 nM
- CSNK1G2: Kd 110.0 nM
- CSNK1G3 (casein kinase 1 gamma 3): Kd 240.0 nM
- CSNK2A1: Kd 900.0 nM
- CSNK2A2: Kd 160.0 nM
- DAPK1: Kd 120.0 nM
- DAPK2: Kd 150.0 nM
- DAPK3: Kd 22.0 nM
- DCLK1: Kd 370.0 nM
- DCLK3: Kd 110.0 nM
- DYRK1A: Kd 200.0 nM
- DYRK2 (dual specificity tyrosine phosphorylation regulated kinase 2): Kd 680.0 nM
- EGFR: Kd 860.0 nM
- EIF2AK2: Kd 670.0 nM
- EIF2AK4: Kd 180.0 nM
- EPHA6: Kd 960.0 nM
- EPHB1 (EPH receptor B1): Kd 480.0 nM
- EPHB6: Kd 1000.0 nM
- ERN1 (endoplasmic reticulum to nucleus signaling 1): Kd 600.0 nM
- FES: Kd 960.0 nM
- FGFR1: Kd 520.0 nM
- FGFR2: Kd 570.0 nM
- FGFR3: Kd 290.0 nM
- FGR: Kd 270.0 nM
- FLT1: Kd 1.8 nM
- FLT3: Kd 4.3 nM; Kd 2.3 nM; Kd 2.4 nM; Kd 11.0 nM
- FLT4: Kd 50.0 nM
- FRK: Kd 530.0 nM
- FYN: Kd 520.0 nM
- GAK: Kd 20.0 nM
- GRK1: Kd 290.0 nM
- GRK4: Kd 140.0 nM
- GRK7: Kd 180.0 nM
- HCK (HCK proto-oncogene, Src family tyrosine kinase): Kd 880.0 nM
- HIPK1: Kd 55.0 nM
- HIPK2: Kd 31.0 nM
- HIPK3: Kd 41.0 nM
- HIPK4: Kd 160.0 nM
- HUNK: Kd 500.0 nM
- IKBKE: Kd 620.0 nM
- INSR: Kd 500.0 nM
- INSRR (insulin receptor related receptor): Kd 430.0 nM
- IRAK1: Kd 14.0 nM
- IRAK3: Kd 940.0 nM
- IRAK4: Kd 66.0 nM
- ITK: Kd 13.0 nM
- JAK1: Kd 49.0 nM
- JAK2: Kd 410.0 nM
- KDR: Kd 1.5 nM
- KIT: Kd 0.41 nM; Kd 380.0 nM; Kd 110.0 nM; Kd 43.0 nM
- LATS1: Kd 630.0 nM
- LATS2: Kd 460.0 nM
- LCK: Kd 230.0 nM; 13.24% of control activity at 0.5uM
- LRRK2: Kd 76.0 nM; Kd 110.0 nM; 3.34% of control activity at 0.5uM
- LYN: Kd 270.0 nM
- MAP2K1: Kd 130.0 nM
- MAP2K2: Kd 110.0 nM; 10.0% of control activity at 1.00uM
- MAP2K4: Kd 700.0 nM
- MAP2K5: Kd 46.0 nM
- MAP3K12: Kd 100.0 nM
- MAP3K13 (mitogen-activated protein kinase kinase kinase 13): Kd 95.0 nM
- MAP3K19: Kd 17.0 nM
- MAP3K2: Kd 57.0 nM
- MAP3K3: Kd 220.0 nM
- MAP3K7: Kd 93.0 nM; 8.0% of control activity at 1.00uM
- MAP4K1: Kd 16.0 nM
- MAP4K2: Kd 33.0 nM
- MAP4K3: Kd 180.0 nM
- MAP4K4: Kd 140.0 nM; 12.44% of control activity at 0.5uM
- MAP4K5 (mitogen-activated protein kinase kinase kinase kinase 5): Kd 41.0 nM; 4.06% of control activity at 0.5uM
- MARK2: Kd 310.0 nM
- MARK3 (microtubule affinity regulating kinase 3): Kd 410.0 nM
- MAST1: Kd 200.0 nM
- MELK: Kd 350.0 nM; 10.39% of control activity at 0.5uM
- MERTK: Kd 26.0 nM
- MINK1: Kd 29.0 nM; 10.46% of control activity at 0.5uM
- MUSK: Kd 490.0 nM
- MYLK: Kd 280.0 nM; 14.0% of control activity at 1.00uM
- MYLK2: Kd 49.0 nM; 7.74% of control activity at 0.5uM
- MYLK4: Kd 15.0 nM
- NIM1K: Kd 850.0 nM
- NTRK1 (neurotrophic receptor tyrosine kinase 1): Kd 100.0 nM; 10.0% of control activity at 1.00uM; 11.46% of control activity at 0.5uM
- NTRK2: Kd 590.0 nM; 9.78% of control activity at 0.5uM
- NTRK3: 2.37% of control activity at 0.5uM
- NUAK1: Kd 48.0 nM; 2.75% of control activity at 0.5uM
- NUAK2: Kd 150.0 nM
- OXSR1: Kd 530.0 nM
- PAK3: Kd 16.0 nM
- PAK5: Kd 640.0 nM
- PDGFRA: Kd 0.79 nM; 10.85% of control activity at 0.5uM
- PDGFRB (platelet derived growth factor receptor beta): Kd 0.075 nM
- PHKA2 (phosphorylase kinase regulatory subunit alpha 2): 5.0% of control activity at 1.00uM; 12.0% of control activity at 0.10uM
- PHKG1: Kd 5.5 nM; 5.12% of control activity at 0.5uM
- PHKG2: Kd 5.9 nM
- PIP4K2B: Kd 39.0 nM
- PKN1 (protein kinase N1): Kd 710.0 nM
- PLK4: Kd 190.0 nM
- PRKAA1: Kd 19.0 nM
- PRKAA2: Kd 89.0 nM
- PRKD1: Kd 310.0 nM
- PRKD2: Kd 380.0 nM
- PRKD3: Kd 280.0 nM
- PRP4K: Kd 390.0 nM
- PTK2: Kd 440.0 nM
- PTK2B: Kd 82.0 nM
- RET: Kd 19.0 nM; Kd 8.7 nM; Kd 5.8 nM; Kd 13.0 nM
- RIOK1: Kd 35.0 nM
- RIOK2: Kd 49.0 nM
- RIPK1: Kd 370.0 nM
- ROCK1 (Rho associated coiled-coil containing protein kinase 1): Kd 460.0 nM
- ROCK2: Kd 140.0 nM
- RPS6KA1: Kd 140.0 nM
- RPS6KA2: Kd 17.0 nM
- RPS6KA3: Kd 580.0 nM
- RPS6KA4: Kd 96.0 nM
- RPS6KA5: Kd 28.0 nM
- RPS6KB1 (ribosomal protein S6 kinase B1): Kd 48.0 nM
- SBK1: Kd 200.0 nM
- SGK3: Kd 220.0 nM
- SIK2: Kd 580.0 nM
- SLK: Kd 56.0 nM
- SNRK: Kd 640.0 nM
- SRPK1: Kd 250.0 nM
- SRPK2: Kd 190.0 nM
- SRPK3: Kd 59.0 nM
- STK10: Kd 19.0 nM
- STK11: Kd 38.0 nM
- STK16: Kd 250.0 nM
- STK17A: Kd 1.0 nM
- STK17B (serine/threonine kinase 17b): Kd 110.0 nM
- STK24: Kd 63.0 nM
- STK25: Kd 290.0 nM
- STK26: Kd 340.0 nM
- STK3: Kd 56.0 nM
- STK33: Kd 17.0 nM
- STK38: Kd 410.0 nM
- STK38L (serine/threonine kinase 38 like): Kd 970.0 nM
- STK39: Kd 140.0 nM
- STK4: Kd 19.0 nM; 10.7% of control activity at 0.5uM
- TAOK1 (TAO kinase 1): Kd 890.0 nM
- TAOK3: Kd 210.0 nM
- TBK1: Kd 120.0 nM
- TLK1: Kd 740.0 nM
- TLK2: Kd 330.0 nM
- TNIK: Kd 25.0 nM
- TNK1: Kd 680.0 nM
- TTK: Kd 63.0 nM
- TYK2: Kd 360.0 nM
- TYRO3: Kd 49.0 nM
- ULK1: Kd 23.0 nM
- ULK2: Kd 13.0 nM
- ULK3: Kd 42.0 nM
- YES1 (YES proto-oncogene 1, Src family tyrosine kinase): Kd 120.0 nM; 15.0% of control activity at 1.00uM; 5.91% of control activity at 0.5uM
